negative regulation of establishment of protein-containing complex localization to telomere
Homo sapiens, Gene Ontology annotations

Any process that stops, prevents or reduces the frequency, rate or extent of establishment of the localization of a protein-containing macromolecular complex to a telomere.

Identifier: GO:1904914
Synonyms: down regulation of establishment of macromolecular complex localisation to telomere; down regulation of establishment of macromolecular complex localization to telomere; down-regulation of establishment of macromolecular complex localisation to telomere; down-regulation of establishment of macromolecular complex localization to telomere; downregulation of establishment of macromolecular complex localisation to telomere; downregulation of establishment of macromolecular complex localization to telomere
Parent terms: is a negative regulation of biological process; is a regulation of establishment of protein-containing complex localization to telomere
Regulates: negatively regulates establishment of protein-containing complex localization to telomere
Aspect: biological process
Evidence codes: IC inferred by curator

Genes annotated directly (1):
- TERF1 (telomeric repeat binding factor 1): involved in, IC (happens during G2/M transition of mitotic cell cycle; has input ComplexPortal:CPX-17) PMID:26586433
